Phenotype: Thin lower lip vermilion
Species: Homo sapiens
Database: Human Phenotype Ontology gene annotations
Description: Height of the vermilion of the medial part of the lower lip more than 2 SD below the mean. Alternatively, an apparently reduced height of the vermilion of the lower lip in the frontal view (subjective).
Identifier: HP:0010282
Synonyms: Decreased height of lower lip vermilion; Decreased volume of lower lip; Decreased volume of lower lip vermilion; Thin lower lip; Thin vermilion border of lower lip
Parent terms: is a Abnormal lower lip morphology; is a Thin vermilion border

Genes with this phenotype in their diseases (6):
- THOC6 (THO complex subunit 6): THOC6-related developmental delay-microcephaly-facial dysmorphism syndrome (ORPHA:363444, occasional)
- PIGN (phosphatidylinositol glycan anchor biosynthesis class N): Multiple congenital anomalies-hypotonia-seizures syndrome (ORPHA:280633, occasional)
- PIK3CD (phosphatidylinositol-4,5-bisphosphate 3-kinase catalytic subunit delta): Roifman-Chitayat Syndrome (OMIM:613328); Combined immunodeficiency with facio-oculo-skeletal anomalies (ORPHA:221139, frequent)
- MDGA2 (MAM domain containing glycosylphosphatidylinositol anchor 2): developmental and epileptic encephalopathy 122 (OMIM:621608, 2/8)
- KNSTRN (kinetochore localized astrin (SPAG5) binding protein): Roifman-Chitayat Syndrome (OMIM:613328); Combined immunodeficiency with facio-oculo-skeletal anomalies (ORPHA:221139, frequent)
- HS2ST1 (heparan sulfate 2-O-sulfotransferase 1): neurofacioskeletal syndrome with or without renal agenesis (OMIM:619194, 1/4)
